# GOBP_REGULATION_OF_CELL_CYCLE_PROCESS

Organism: Homo sapiens
Source: MSigDB 2026.2.Hs, GO biological process

regulation of cell cycle process

Members (733):
ABRAXAS1, ACTB, ACTL6A, ACTL6B, ACVR1, ADAM17, ADAMTS1, AHCTF1, AICDA, AIF1, AKT1, ALMS1, AMBRA1, ANAPC1, ANAPC11, ANAPC15, ANAPC2, ANAPC4, ANAPC5, ANAPC7, ANKK1, ANKRD17, ANKRD31, ANKRD53, ANLN,
APBB1, APBB2, APC, APPL1, APPL2, ARF6, ARID1A, ARID1B, ARID2, ATAD5, ATF2, ATF5, ATM, ATP2B4, ATR, ATRIP, ATRX, ATXN10, AURKA, AURKB, AURKC, AVEN, AXIN2, BABAM1, BABAM2,
BARD1, BAZ1B, BBS4, BCL2L1, BCL6, BCL7A, BCL7B, BCL7C, BECN1, BIN1, BIRC5, BIRC6, BLM, BMP4, BMP7, BORA, BRCA1, BRCA2, BRCC3, BRD4, BRD7, BRIP1, BRSK1, BTC, BTRC,
BUB1, BUB1B, BUB3, C10orf90, C11orf98, C9orf78, CACNB4, CALM1, CALM2, CALM3, CAV2, CCAR2, CCDC15, CCDC66, CCDC8, CCL2, CCNB1, CCND1, CCND2, CCND3, CCNE1, CCNE2, CCNF, CCNH, CCNL1,
CCNL2, CCNQ, CCP110, CCSAP, CD28, CDC14A, CDC14B, CDC14C, CDC16, CDC20, CDC23, CDC25A, CDC25B, CDC25C, CDC27, CDC42, CDC45, CDC5L, CDC6, CDC7, CDC73, CDCA2, CDCA8, CDK1, CDK10,
CDK11A, CDK11B, CDK2, CDK2AP2, CDK4, CDK5, CDK5RAP2, CDK5RAP3, CDK7, CDKN1A, CDKN1B, CDKN1C, CDKN2A, CDKN2B, CDKN2C, CDKN2D, CDT1, CENATAC, CENPE, CENPF, CENPV, CEP120, CEP131, CEP250, CEP295,
CEP295NL, CEP63, CEP76, CEP85, CEP97, CETN2, CHEK1, CHEK2, CHFR, CHMP1A, CHMP1B, CHMP2A, CHMP2B, CHMP3, CHMP4A, CHMP4B, CHMP4BP1, CHMP4C, CHMP5, CHMP6, CHMP7, CHORDC1, CIT, CLOCK, CLSPN,
CLTC, CPAP, CPSF3, CRLF3, CRY1, CSNK2A1, CSNK2A2, CSPP1, CTCF, CTNNB1, CUL1, CUL3, CUL4A, CUL4B, CUL7, CUL9, CXCR5, CYP1A1, DAB2IP, DACH1, DACT1, DAPK3, DBF4, DBF4B, DCAF11,
DCDC1, DCTN1, DCUN1D3, DDB1, DDR2, DDRGK1, DDX11, DDX3X, DGKZ, DLG1, DLGAP5, DMRT1, DNA2, DONSON, DOT1L, DPF1, DPF2, DPF3, DRD2, DRD3, DRG1, DTL, DTX3L, DUSP1, DUX4,
DYNC1H1, DYNC1I1, DYNC1I2, DYNC1LI1, DYNLL1, DYNLL2, DYNLRB1, DYNLRB2, DYNLT1, DYNLT3, DYRK3, E2F1, E2F7, E2F8, E4F1, ECT2, EDN1, EDN3, EGF, EGFR, EIF2AK4, EIF4G1, EME1, EME2, EML3,
ENSG00000266560, ENTR1, EPGN, ERCC2, ERCC3, ERCC6, EREG, ESPL1, ETAA1, EXOC7, EZH2, FAM107A, FANCD2, FBXL13, FBXO31, FBXO4, FBXO43, FBXO5, FBXO6, FBXW2, FBXW5, FBXW7, FEM1B, FEN1, FGF10,
FHL1, FOXN3, FOXO4, FSD1, FZR1, GEN1, GFI1B, GIPC1, GIT1, GLI1, GMNN, GNAI1, GNB1L, GPER1, GPNMB, GPR132, GPR15LG, GPSM2, GTPBP4, H2AX, HASPIN, HECW2, HEXIM2, HINFP, HLA-G,
HMGA2, HNRNPU, HORMAD1, HORMAD2, HSPA1A, HSPA1B, HUS1, HUS1B, ID2, IER3, IGF1, IGF2, IHO1, IK, IL1A, IL1B, INCENP, ING4, INHBA, INIP, INO80, INS, INSM1, INSM2, INSR,
INTS3, INTS7, JADE1, KANK2, KAT2A, KAT2B, KAT5, KCNA5, KCNH5, KIF11, KIF13A, KIF14, KIF20A, KIF20B, KIF23, KIF25, KIF2B, KIF2C, KLF11, KLF4, KLHL13, KLHL18, KLHL21, KLHL22, KLHL9,
KMT2E, KNL1, KNSTRN, KNTC1, L3MBTL1, LCMT1, LEF1, LRP5, LSM10, LSM11, LYN, MACROH2A1, MAD1L1, MAD2L1, MAD2L1BP, MAD2L2, MAGEA5P, MAP10, MAP3K20, MAP9, MAPK15, MARK3, MARK4, MBLAC1, MBTPS1,
MDC1, MEIOSIN, MIIP, MIR10A, MIR133A1, MIR133B, MIR137, MIR15A, MIR15B, MIR16-1, MIR193A, MIR195, MIR19B1, MIR208A, MIR21, MIR214, MIR221, MIR222, MIR26A1, MIR29A, MIR29B1, MIR29C, MIR30C2, MIR362, MIR372,
MIR424, MIR451A, MIR495, MIR503, MIR515-1, MIR519D, MIR520A, MIR520H, MIR638, MIR873, MIR892B, MKI67, MLF1, MN1, MNAT1, MOS, MRE11, MRGPRX2, MRNIP, MTBP, MUC1, MUS81, MYBBP1A, MYC, MYO16,
MYO19, NAA10, NABP1, NABP2, NAE1, NANOGP8, NANOS2, NAT10, NAT9, NBN, NCAPG, NCAPG2, NCAPH, NDC80, NEK1, NEK10, NEK11, NEK2, NEK6, NME6, NOP53, NPM1, NPM2, NPR2, NSFL1C,
NSMCE2, NUDT16, NUF2, NUGGC, NUMA1, NUP62, NUSAP1, OBSL1, OOEP, OPN1LW, OPN1MW, OR1A2, OR2A4, OSGIN1, PABIR1, PAF1, PAGR1, PARP3, PARP9, PAXIP1, PBRM1, PDCD6IP, PDGFB, PDGFRB, PDIK1L,
PDXP, PHF10, PHIP, PHOX2B, PIK3C3, PIK3R4, PIM1, PIN1, PINX1, PKD1, PKD2, PKHD1, PKMYT1, PKN2, PKP3, PKP4, PLCB1, PLCG2, PLK1, PLK2, PLK3, PLK4, PLK5, PLSCR1, POC1B,
POC5, PPP1R10, PPP1R35, PPP1R9B, PPP2CA, PPP2R2A, PPP2R2D, PRAP1, PRC1, PRDM9, PRKCE, PRKDC, PRMT2, PRMT5, PRMT6, PRP4K, PRPF19, PSMA1, PSMA2, PSMA3, PSMA4, PSMA5, PSMA6, PSMA7, PSMA8,
PSMB1, PSMB2, PSMB3, PSMB4, PSMB5, PSMB6, PSMB7, PSME1, PSME2, PSME3, PSRC1, PTEN, PTENP1-AS, PTPN6, PUM1, PUM2, RAB11A, RAB11FIP3, RAB11FIP4, RAB6C, RACGAP1, RAD1, RAD17, RAD18, RAD21,
RAD50, RAD51, RAD51AP1, RAD51B, RAD51C, RAD9A, RAD9B, RAE1, RASSF1, RB1, RBBP8, RBL1, RBL2, RBM14, RBX1, RCC1, RCC2, RDX, REDIC1, RFC2, RFC3, RFC4, RFC5, RFPL1, RFWD3,
RGCC, RHNO1, RHOA, RINT1, RIOK2, RIPOR2, RMI2, RNF4, ROCK2, RPA2, RPA4, RPL23, RPRD1B, RPS27L, RPTOR, RRM1, RRM2, RRM2B, RRP8, RXFP3, SACK1D, SASS6, SAXO6, SDE2, SENP6,
SETD2, SETMAR, SFRP1, SH3GLB1, SIRT1, SIRT2, SIX3, SKA1, SKA3, SKP1, SLF1, SLF2, SLFN11, SMARCA2, SMARCA4, SMARCA5, SMARCB1, SMARCC1, SMARCC2, SMARCD1, SMARCD2, SMARCD3, SMARCE1, SMC2, SMC4,
SMC5, SMC6, SND1, SOX15, SOX2, SOX9, SPAG5, SPAST, SPC24, SPC25, SPDL1, SPICE1, SSTR5, STIL, STK35, STK38, STOX1, STRA8, STXBP4, SUSD2, SVIL, TACC3, TAF1, TAOK1, TAOK2,
TAOK3, TAS1R2, TAS2R13, TBX2, TBX20, TCF3, TCIM, TELO2, TERF1, TERF2, TERT, TEX14, TFAP4, TFDP1, TFDP3, TGFA, TGFB1, TICRR, TIMELESS, TIPIN, TIPRL, TM4SF5, TMEM14B, TMEM67, TMSB4X,
TNF, TNKS, TOM1L1, TOM1L2, TOPBP1, TP53, TP53BP1, TP63, TPR, TPX2, TRIAP1, TRIM37, TRIM39, TRIP13, TRIR, TSNAX, TTI1, TTI2, TTK, TXLNG, UBD, UBE2C, UBE2E2, UBXN2B, UFL1,
UIMC1, USP17L2, USP19, USP28, USP44, USP50, USP51, UVRAG, VPS4A, VPS4B, WAC, WAPL, WDR62, WDR76, WEE1, WEE2, WIZ, WNK1, XPC, XRCC3, YTHDF2, ZC3H12D, ZFP36L1, ZFP36L2, ZFYVE19,
ZFYVE26, ZNF16, ZNF207, ZNF655, ZNF830, ZW10, ZWILCH, ZWINT

Exact source: GO:0010564
